GO term: sphingosine biosynthetic process
Species: Mus musculus
Database: Gene Ontology annotations
Description: The chemical reactions and pathways resulting in the formation of sphingosine (sphing-4-enine), trans-D-erytho-2-amino-octadec-4-ene-1,3-diol, a long chain amino diol sphingoid base that occurs in most sphingolipids in animal tissues.
Identifier: GO:0046512
Synonyms: sphingosine anabolism; sphingosine biosynthesis; sphingosine formation; sphingosine synthesis
Parent terms: is a sphingosine metabolic process; is a diol biosynthetic process; is a sphingoid biosynthetic process
Aspect: biological process
Evidence codes: IBA biological aspect of ancestor; IDA direct assay; IEA electronic annotation; IMP mutant phenotype; ISO sequence orthology; ISS sequence or structural similarity

Genes annotated directly (16):
- Abca2 (ATP-binding cassette, sub-family A member 2): acts upstream of positive effect, ISO
- Acer1 (alkaline ceramidase 1): involved in, IMP PMID:27126290; IMP PMID:29056331; ISS; IBA; 2 more
- Acer2 (alkaline ceramidase 2): involved in, IMP PMID:29401619; ISS; IBA; IEA; 1 more
- Acer3 (alkaline ceramidase 3): involved in, IMP PMID:26474409; ISS; IEA; ISO
- Agk (acylglycerol kinase): involved in, IBA
- Asah1 (N-acylsphingosine amidohydrolase 1): involved in, IDA PMID:9653654; IEA; ISO
- Asah2 (N-acylsphingosine amidohydrolase 2): involved in, IDA PMID:10652340; IMP PMID:16126722; IMP PMID:16380386; IBA; 2 more
- Gba1 (glucosylceramidase beta 1): involved in, IEA; ISO
- Gm6993 (predicted gene 6993): involved in, ISO
- Sphk1 (sphingosine kinase 1): involved in, IBA; IEA; ISO
- Sphk2 (sphingosine kinase 2): involved in, IBA; IEA; ISO
- Sptlc1 (serine palmitoyltransferase, long chain base subunit 1): acts upstream of or within, IMP PMID:16216550 | involved in, IBA; IEA; ISO
- Sptlc2 (serine palmitoyltransferase, long chain base subunit 2): acts upstream of or within, IMP PMID:16216550 | involved in, IBA; IEA; ISO
- Sptlc3 (serine palmitoyltransferase, long chain base subunit 3): involved in, IBA; IEA; ISO
- Sptssa (serine palmitoyltransferase, small subunit A): involved in, IEA; ISO
- Sptssb (serine palmitoyltransferase, small subunit B): involved in, IEA; ISO
